Organism: Saccharomyces cerevisiae S288C
Source: Gene Ontology annotations
Aspect: biological process
Evidence codes: IBA biological aspect of ancestor

Genes annotated directly (2):
- PKP2 (protein kinase PKP2): involved in, IBA
- PKP1 (protein kinase PKP1): involved in, IBA

Further genes annotated to more specific terms (19):
- UBC8 (E2 ubiquitin-conjugating protein UBC8)
- PIB1 (phosphatidylinositol-3-phosphate-binding ubiquitin-protein ligase)
- SIP4 (Sip4p)
- GID7 (glucose-induced degradation complex subunit GID7)
- RMD5 (ubiquitin-protein ligase RMD5)
- ERT1 (Ert1p)
- CDC28 (cyclin-dependent serine/threonine-protein kinase CDC28)
- SNF4 (AMP-activated serine/threonine-protein kinase regulatory subunit SNF4)
- SNF1 (AMP-activated serine/threonine-protein kinase catalytic subunit SNF1)
- CAT8 (DNA-binding transcription factor CAT8)
- FYV10 (glucose-induced degradation complex subunit FYV10)
- SDH7 (Sdh7p)
- RDS2 (gluconeogenesis transcription factor RDS2)
- TSA1 (thioredoxin peroxidase TSA1)
- VID24 (glucose-induced degradation complex subunit VID24)
- VID30 (glucose-induced degradation complex subunit VID30)
- GID8 (glucose-induced degradation complex subunit GID8)
- VID28 (glucose-induced degradation complex subunit VID28)
- UBP14 (ubiquitin-specific protease UBP14)

GO term: regulation of glucose metabolic process
Any process that modulates the rate, frequency or extent of glucose metabolism. Glucose metabolic processes are the chemical reactions and pathways involving glucose, the aldohexose gluco-hexose.
Identifier: GO:0010906
Synonyms: regulation of glucose metabolism
Parent terms: is a regulation of carbohydrate metabolic process; is a regulation of small molecule metabolic process
Regulates: regulates glucose metabolic process
Child terms with annotated genes: regulation of gluconeogenesis (18); positive regulation of glucose metabolic process (7)
